Transcription factor: Ssrp1 (structure specific recognition protein 1)
Species: Mus musculus
Database: TransmiR v3, ChIP-seq

Level 1: binding at a predicted promoter (130):
mmu-mir-101a, mmu-mir-101c, mmu-mir-1192, mmu-mir-12180, mmu-mir-12181, mmu-mir-12185, mmu-mir-12186, mmu-mir-12188, mmu-mir-12191, mmu-mir-12192, mmu-mir-12193, mmu-mir-12197, mmu-mir-12201, mmu-mir-12203, mmu-mir-12205, mmu-mir-12206, mmu-mir-1231, mmu-mir-126a, mmu-mir-1271, mmu-mir-130a, mmu-mir-138-2, mmu-mir-146b, mmu-mir-15b, mmu-mir-16-2, mmu-mir-181c,
mmu-mir-181d, mmu-mir-185, mmu-mir-1901, mmu-mir-1902, mmu-mir-1907, mmu-mir-1934, mmu-mir-1942, mmu-mir-1945, mmu-mir-1946b, mmu-mir-1955, mmu-mir-1956, mmu-mir-1963, mmu-mir-196a-1, mmu-mir-1970b, mmu-mir-1970c, mmu-mir-1b, mmu-mir-203b, mmu-mir-204, mmu-mir-219b, mmu-mir-21a, mmu-mir-26b, mmu-mir-290a, mmu-mir-291a, mmu-mir-291b, mmu-mir-292a,
mmu-mir-293, mmu-mir-294, mmu-mir-295, mmu-mir-3063, mmu-mir-3075, mmu-mir-3083b, mmu-mir-3086, mmu-mir-3102, mmu-mir-342, mmu-mir-3471-1, mmu-mir-3473c, mmu-mir-466j, mmu-mir-497b, mmu-mir-505, mmu-mir-5100, mmu-mir-5104b, mmu-mir-5108, mmu-mir-5119, mmu-mir-5124a, mmu-mir-5125, mmu-mir-5126, mmu-mir-5129, mmu-mir-5135, mmu-mir-5136, mmu-mir-5615-1,
mmu-mir-5627, mmu-mir-6236, mmu-mir-6345, mmu-mir-6347, mmu-mir-6369, mmu-mir-6402, mmu-mir-6537, mmu-mir-6539, mmu-mir-6546, mmu-mir-6769b, mmu-mir-6899, mmu-mir-6902, mmu-mir-6906, mmu-mir-692-3, mmu-mir-6927, mmu-mir-6929, mmu-mir-6935, mmu-mir-6943, mmu-mir-695, mmu-mir-6977, mmu-mir-6995, mmu-mir-7004, mmu-mir-701, mmu-mir-7012, mmu-mir-7022,
mmu-mir-7025, mmu-mir-7027, mmu-mir-7029, mmu-mir-7031, mmu-mir-7039, mmu-mir-7040, mmu-mir-7044, mmu-mir-7055, mmu-mir-706, mmu-mir-7085, mmu-mir-713, mmu-mir-7216, mmu-mir-7229, mmu-mir-7239, mmu-mir-7240, mmu-mir-760, mmu-mir-762, mmu-mir-7654, mmu-mir-7671, mmu-mir-7672, mmu-mir-7673, mmu-mir-804, mmu-mir-8091, mmu-mir-8105, mmu-mir-8109,
mmu-mir-8110, mmu-mir-8111, mmu-mir-8120, mmu-mir-9-2, mmu-mir-9b-3

Level 2: binding at a promoter supported by high-throughput data (354):
mmu-mir-6979, mmu-mir-7661, mmu-mir-5625, mmu-mir-3081, mmu-mir-1933, mmu-mir-6985, mmu-mir-6941, mmu-mir-5134, mmu-mir-6976, mmu-mir-340, mmu-mir-1898, mmu-mir-32, mmu-mir-6925, mmu-mir-7041, mmu-mir-7038, mmu-mir-6911, mmu-mir-694, mmu-mir-7057, mmu-mir-7238, mmu-mir-1949, mmu-mir-3109, mmu-mir-1930, mmu-mir-6999, mmu-mir-7009, mmu-mir-1306,
mmu-mir-6954, mmu-mir-6938, mmu-mir-7219, mmu-mir-3094, mmu-mir-28a, mmu-mir-1938, mmu-mir-7116, mmu-mir-6538, mmu-mir-5122, mmu-mir-7071, mmu-mir-7024, mmu-mir-5622, mmu-mir-6992, mmu-mir-7069, mmu-mir-6931, mmu-mir-6936, mmu-mir-7079, mmu-mir-6994, mmu-mir-7677, mmu-mir-7651, mmu-mir-681, mmu-mir-3076, mmu-mir-6904, mmu-mir-6964, mmu-mir-8112,
mmu-mir-26a-2, mmu-mir-6901, mmu-mir-7042, mmu-mir-6986, mmu-mir-320, mmu-mir-153, mmu-mir-6993, mmu-mir-6948, mmu-mir-7028, mmu-mir-7090, mmu-mir-6942, mmu-mir-8100, mmu-mir-6920, mmu-mir-5133, mmu-mir-7236, mmu-mir-7030, mmu-mir-30e, mmu-mir-22, mmu-mir-5621, mmu-mir-6909, mmu-mir-7666, mmu-mir-7065, mmu-mir-3473g, mmu-mir-700, mmu-mir-7665,
mmu-mir-7067, mmu-mir-350, mmu-let-7d, mmu-mir-1892, mmu-mir-7650, mmu-mir-6897, mmu-mir-7243, mmu-mir-6930, mmu-mir-1843a, mmu-mir-7115, mmu-mir-7081, mmu-mir-103-1, mmu-mir-7662, mmu-mir-155, mmu-mir-1894, mmu-mir-6944, mmu-mir-6951, mmu-mir-6374, mmu-mir-6991, mmu-mir-8108, mmu-mir-7074, mmu-mir-2139, mmu-mir-3535, mmu-mir-3971, mmu-mir-219a-2,
mmu-mir-3066, mmu-mir-93, mmu-mir-6400, mmu-mir-1893, mmu-mir-6940, mmu-mir-6963, mmu-mir-7070, mmu-mir-1960, mmu-mir-186, mmu-mir-423, mmu-mir-1291, mmu-mir-6407, mmu-mir-3474, mmu-mir-709, mmu-mir-1839, mmu-mir-678, mmu-mir-8114, mmu-mir-6900, mmu-mir-28c, mmu-mir-6919, mmu-mir-697, mmu-mir-877, mmu-mir-7231, mmu-mir-3572, mmu-mir-1950,
mmu-mir-6541, mmu-mir-6959, mmu-let-7g, mmu-mir-2137, mmu-mir-106b, mmu-let-7a-1, mmu-mir-6958, mmu-mir-103-2, mmu-mir-6947, mmu-mir-486b, mmu-mir-8094, mmu-mir-7013, mmu-mir-1896, mmu-mir-6970, mmu-mir-7214, mmu-mir-8095, mmu-mir-1199, mmu-mir-6903, mmu-mir-7653, mmu-mir-7212, mmu-mir-6392, mmu-mir-6922, mmu-mir-1943, mmu-mir-7092, mmu-mir-7063,
mmu-mir-151, mmu-mir-8090, mmu-mir-3098, mmu-mir-7053, mmu-mir-1947, mmu-mir-31, mmu-mir-744, mmu-mir-7037, mmu-mir-6926, mmu-mir-8102, mmu-mir-7652, mmu-mir-574, mmu-mir-6917, mmu-mir-3618, mmu-mir-5710, mmu-mir-491, mmu-mir-6967-2, mmu-mir-6928, mmu-mir-5130, mmu-mir-6908, mmu-mir-6997, mmu-mir-3062, mmu-mir-6371, mmu-mir-5623, mmu-mir-6934,
mmu-mir-7674, mmu-mir-7657, mmu-mir-23b, mmu-mir-3092, mmu-mir-1958, mmu-mir-7054, mmu-mir-6918, mmu-mir-7647, mmu-mir-345, mmu-mir-25, mmu-mir-7073, mmu-mir-34b, mmu-mir-761, mmu-mir-5128, mmu-mir-6955, mmu-mir-5131, mmu-mir-6946, mmu-mir-3077, mmu-mir-7078, mmu-mir-3067, mmu-mir-7034, mmu-mir-1962, mmu-mir-5617, mmu-mir-6971, mmu-mir-7082,
mmu-mir-1190, mmu-mir-33, mmu-mir-486a, mmu-mir-101b, mmu-mir-7080, mmu-mir-3064, mmu-mir-1967, mmu-mir-7669, mmu-mir-8101, mmu-mir-719, mmu-mir-6916, mmu-let-7f-1, mmu-mir-7670, mmu-mir-7008, mmu-mir-6905, mmu-mir-3084-1, mmu-mir-331, mmu-mir-6984, mmu-mir-6921, mmu-mir-218-1, mmu-mir-6896, mmu-mir-1929, mmu-mir-3091, mmu-mir-5618, mmu-mir-7578,
mmu-mir-3095, mmu-mir-30c-2, mmu-mir-8104, mmu-mir-3112, mmu-mir-8107, mmu-mir-7036a, mmu-mir-1843b, mmu-mir-3058, mmu-mir-6932, mmu-mir-7036b, mmu-mir-29b-2, mmu-mir-5101, mmu-mir-7083, mmu-mir-7064, mmu-mir-7026, mmu-mir-107, mmu-mir-5624, mmu-mir-3060, mmu-mir-688, mmu-mir-7019, mmu-mir-6907, mmu-mir-1191a, mmu-mir-326, mmu-mir-7225, mmu-mir-3108,
mmu-mir-8092, mmu-mir-7061, mmu-mir-677, mmu-mir-1936, mmu-mir-7a-1, mmu-mir-147, mmu-mir-6937, mmu-mir-3473e, mmu-mir-3620, mmu-mir-24-1, mmu-mir-1982, mmu-mir-3082, mmu-mir-8118, mmu-mir-7023, mmu-mir-879, mmu-mir-7655, mmu-let-7i, mmu-mir-339, mmu-mir-9768, mmu-mir-129-1, mmu-mir-29c, mmu-mir-375, mmu-mir-676, mmu-mir-7016, mmu-mir-6898,
mmu-mir-3073a, mmu-mir-1951, mmu-mir-210, mmu-mir-425, mmu-mir-7077, mmu-mir-1957a, mmu-mir-3547, mmu-mir-7068, mmu-mir-7667, mmu-mir-6241, mmu-mir-8093, mmu-mir-3061, mmu-mir-3473d, mmu-mir-7682, mmu-mir-8098, mmu-mir-30a, mmu-mir-1948, mmu-mir-6966, mmu-mir-6975, mmu-mir-3068, mmu-mir-7003, mmu-mir-1927, mmu-mir-1668, mmu-mir-7648, mmu-mir-6965,
mmu-mir-191, mmu-mir-1966, mmu-mir-6391, mmu-mir-148a, mmu-mir-3103, mmu-mir-6998, mmu-mir-301a, mmu-mir-7675, mmu-mir-5106, mmu-mir-7017, mmu-mir-7089, mmu-mir-152, mmu-mir-7235, mmu-mir-1931, mmu-mir-1983, mmu-mir-203, mmu-mir-207, mmu-mir-27b, mmu-mir-664, mmu-mir-546, mmu-mir-693, mmu-mir-1981, mmu-mir-5709, mmu-mir-702, mmu-mir-704,
mmu-mir-6956, mmu-mir-5616, mmu-mir-34c, mmu-mir-6962, mmu-mir-6910, mmu-mir-3084-2, mmu-mir-7119, mmu-mir-872, mmu-mir-6353, mmu-mir-7033, mmu-mir-3101, mmu-mir-3097, mmu-mir-6945, mmu-mir-5123, mmu-mir-7087, mmu-mir-193a, mmu-mir-8106, mmu-mir-7021, mmu-mir-128-1, mmu-mir-8097, mmu-mir-7075, mmu-mir-7663, mmu-mir-7015, mmu-mir-6968, mmu-mir-7001,
mmu-mir-6967-1, mmu-mir-5619, mmu-mir-30c-1, mmu-mir-692-1
